Organism: Mus musculus
Source: Mouse Genome Informatics, Mammalian Phenotype annotations of single-gene genotypes

Genes whose perturbation gives this phenotype (4):
- Trp63 (transformation related protein 63): Trp63<tm1Fmc>/Trp63<tm1Fmc> PMID:21703447
- Atp4a: Atp4a<tm1Ges>/Atp4a<tm1Ges> PMID:10764766; Atp4a<tm1.1Ocalv>/Atp4a<tm1.1Ocalv> PMID:27491072
- Shh (sonic hedgehog signaling molecule): Shh<tm1Amc>/Shh<tm1Amc> PMID:10821773
- Rnf43 (ring finger protein 43): Rnf43<em2Mage>/Rnf43<em2Mage> PMID:30884828

Further genes annotated to more specific terms (2):
Thbs1 Neurog3

Phenotype: gastric metaplasia
condition in which there is a change of one adult cell type to another adult cell type in the stomach
Identifier: MP:0005213
Parent terms: is a abnormal stomach morphology
Child terms with annotated genes: regional gastric metaplasia (1); esophagogastric junction metaplasia (2)
